# adjacent

Organism: Homo sapiens
Source: Harmonizome dataset GeneRIF Biological Term Annotations
Set type: biological term
Association: gene-biological term associations from literature-supported statements describing functions of genes
Measurement: association by literature curation

Genes (497):
ABCB1, ABCG2, ACAN, ACE, ADAM12, ADAMTS13, ADAMTS4, AGO1, AGRP, AGT, AGTR1, AKR7A2, AKT1, AMACR, AMFR, ANGPT1, ANGPT2, ANKK1, ANTXR1, ANXA1, ANXA2, APC, APEX1, APOE, APOM,
APP, AQP4, AREG, ARL6IP5, ATM, ATP6V0D1, AURKA, AXL, AZGP1, BAZ2A, BCL2, BCR, BDKRB1, BDKRB2, BECN1, BIRC3, BIRC5, BMI1, BMP2, BRAF, BRMS1, BSG, BUB1B, C4A, C4B,
CACNA1H, CADM1, CAMTA1, CASR, CAV1, CBL, CCL19, CCND1, CCR5, CCR6, CCT3, CD209, CD274, CD40LG, CD44, CD46, CD55, CD59, CD74, CD81, CD82, CD9, CDC25A, CDH1, CDHR2,
CDHR5, CDKN1A, CDKN2A, CDKN3, CEACAM1, CEBPB, CENPE, CENPH, CFH, CFLAR, CFTR, CHGA, CHST1, CHST11, CHUK, CIDEC, CIITA, CLCNKA, CLDN1, CLDN2, CLEC3B, CLEC4M, CLINT1, CNGA3, CNGB3,
CNR1, COPA, CRHR1, CRHR2, CSF1, CSF1R, CSF2, CTCF, CTNNB1, CTNNBIP1, CXCL8, CXCR2, CYP1A1, CYP26B1, CYP2A6, CYP2C19, CYP4V2, DAB2, DAPK3, DDC, DEFB103B, DEFB4A, DES, DGCR8, DGKE,
DICER1, DIO3, DKK1, DLC1, DLG1, DMP1, DRD2, DROSHA, DSPP, DUOX1, DUOX2, DUX4L1, EDNRB, EFEMP1, EGFR, EGLN2, EGR1, EIF4E, EMB, ENG, EPB41L3, ERAP1, ERBB2, ERCC3, ESR1,
ESR2, ESYT2, EZR, F10, F13A1, F2, F9, FADD, FAP, FASN, FGB, FGFR2, FGFR3, FGG, FHIT, FHOD1, FLNA, FMR1, FOXA1, FOXA2, FOXA3, FOXE1, FOXM1, FTMT, GABRB3,
GAD1, GAD2, GAS5, GH1, GJA1, GJA8, GJB2, GLO1, GLRA1, GNA14, GNAS, GNB1, GNG2, GOLGA2, GP1BA, GPX3, GRIN3B, GSDMB, GSK3B, GSTP1, GSTT1, GTF2E2, GUCY1B1, GYPA, H1-4,
H3C14, HAS3, HBA1, HBA2, HBB, HBEGF, HCG22, HIF1A, HLA-DQB1, HLA-DRB1, HLA-G, HMGA2, HMMR, HNRNPD, HOXA9, HOXA@, HP, HPR, HPSE, HRAS, HSF1, HSPA8, HSPB1, HTRA1, HYAL3,
ICAM1, IGF1R, IGF2, IGF2R, IGFBP2, IGFBP3, IKBKB, IKZF1, IL10RB, IL15, IL22RA2, IL6, IL6R, INHBA, INSR, INTS11, INTS9, ITGA2, ITGA2B, ITGA4, ITGA8, ITGAL, ITGAV, ITGB1, ITGB8,
ITPRID2, JTB, JUN, KAT8, KCNA4, KCNE1, KCNH2, KDR, KIF11, KIF22, KIFC1, KISS1, KIT, KLK2, KLK3, KMT2A, KRAS, KRT5, KRT7, LGALS3, LGALS8, LMNA, LUM, LXN, MAD2L1,
MALAT1, MAOA, MAOB, MAP1LC3B, MAPK1, MAPK3, MBL2, MC3R, MCL1, MCPH1, MECR, MED12, MEIS1, MEN1, MET, MGMT, MIR125B1, MIR132, MIR133B, MIR143, MIR184, MIR192, MIR196B, MIR21, MIR22,
MIR224, MKI67, MMP10, MMP2, MMP20, MMP7, MMP9, MPG, MST1R, MTA2, MTHFR, MUC1, MUC13, MUTYH, MYC, MYH9, MYO6, NCAM1, NDC80, NEB, NEWENTRY, NF1, NFIL3, NFKB1, NHERF2,
NKX2-1, NOS3, NOTCH1, NOTCH3, NOTCH4, NOX4, NR5A1, NRG1, NUF2, OCLN, OGG1, ORAI1, ORMDL3, P4HA2, PA2G4, PAK6, PANX1, PAPSS1, PAX6, PAX8, PCSK9, PDGFC, PDGFRA, PDIA2, PDPN,
PEA15, PEBP1, PF4, PGR, PHF8, PHPT1, PIAS1, PIK3CA, PIN1, PITX1, PIWIL1, PLAT, PLAU, PLAUR, PLG, POLR1H, POU2F1, POU5F1, PPP1R13L, PRKAA1, PRKCA, PRKDC, PRNP, PROM1, PSCA,
PTEN, PTGER4, PTGS2, PYCARD, PYCR1, RAC1, RAC2, RARRES2, RASSF1, RBBP7, RCBTB2, RELA, RHOA, RPS3A, RPS6KA6, RRM2B, RUNX1, S100A8, S100A9, SCN5A, SDC1, SERPINA1, SERPINB1, SERPINB5, SERPINC1,
SERPINE1, SFRP1, SFTPA1, SFTPB, SFTPC, SH2D1A, SHANK3, SHC1, SIGLEC11, SIRT1, SKIL, SKP2, SLC26A3, SLC4A1, SLC5A5, SLC6A4, SMAD2, SMAD3, SMAD4, SMARCA5, SNAI1, SOD1, SOX2, SOX7, SP1,
SPP1, SRRM4, SSX2, SSX5, ST13, STAT3, STIM1, STMN1, STT3B, SULT1E1, SUMO2, SUMO3, SYT5, TAB2, TACSTD2, TAP1, TCF7L2, TDO2, TENM1, TERT, TF, TGFA, TGFB1, TGFBR1, TGOLN2,
TH, THBD, THRB, TIMP1, TJP1, TLR2, TLR4, TNF, TNFRSF11A, TNFRSF11B, TNFRSF9, TNFSF10, TNFSF11, TNFSF13B, TNXB, TOP2A, TP53, TP53BP2, TP63, TP73, TPX2, TRPV1, TTN, TXN, UBC,
UBE2D1, UCP2, UGDH, UHRF1, UHRF2, URI1, VDR, VEGFA, VLDLR, WT1, WT2, XAF1, XIAP, XRCC1, YY1, ZBTB33, ZBTB7A, ZEB1, ZG16, ZG16B, ZIC1, ZIC4
